InterPro Domains 2019
Organism: Homo sapiens
Source: Enrichr
Each entry lists genes whose proteins contain a domain or belong to a family.

CHID1, CHIT1, OVGP1, CHIA, CHI3L2, CHI3L1, CTBS (Glycoside hydrolase family 18, catalytic domain)
MAN2A2, MAN2C1, MAN2B2, MAN2A1, MAN2B1 (Glycoside hydrolase family 38, N-terminal domain)
MAN2A2, MAN2C1, MAN2B2, MAN2A1, MAN2B1 (Glycoside hydrolase family 38, central domain)
MAN2A2, MAN2C1, MAN2B2, MAN2A1, MAN2B1 (Glycosyl hydrolase family 38, C-terminal)
AMY2A, AMY2B, AMY1A, AMY1B, AMY1C, GBE1, SLC3A1, SLC3A2 (Glycosyl hydrolase, family 13, catalytic domain)
EXT2, EXTL1, EXTL3, EXTL2, EXT1 (Glycosyl transferase 64 domain)
GLT1D1, PIGA, ALG1, QTMAN, ALG2, ALG11 (Glycosyl transferase, family 1)
TLE4, TLE3, TLE2, TLE1, TLE5 (Groucho/TLE, N-terminal Q-rich domain)
ERBB4, ERBB2, ERBB3, PCSK6, EGFR, PCSK5 (Growth factor receptor domain 4)
CRLF1, GHR, PRLR, MPL, EPOR (Growth hormone/erythropoietin receptor, ligand binding)
GBP7, GBP6, GBP1, GBP3, GBP2, GBP5, GBP4 (Guanylate-binding protein, C-terminal)
ZMYM1, ZBED1, ZBED6, ZNF862, ZBED4, THAP12 (HAT, C-terminal dimerisation domain)
HDGFL1, PSIP1, HDGF, HDGFL2, HDGFL3 (HDGF-related, PWWP domain)
EML5, EML6, EML1, EML2, EML3, EML4 (HELP)
HINT1, HINT2, HINT3, APTX, FHIT (HIT-like domain)
RTKN, RTKN2, RHPN2, PKN1, RHPN1, PKN3, PKN2 (HR1 rho-binding domain)
SP110, AIRE, SP100, SP140, SP140L (HSR domain)
GUCY2D, GUCY1A2, GUCY2F, GUCY1B2, GUCY1A1, GUCY1B1 (Haem NO binding associated)
BRIP1, DDX11L8, ERCC2, DDX12P, DDX11, RTEL1 (Helicase superfamily 1/2, ATP-binding domain, DinG/Rad3-type)
BRIP1, DDX11L8, ERCC2, DDX12P, DDX11, RTEL1 (Helicase-like, DEXD box c2 type)
IFIH1, UPF1, FANCM, DHX58, ERCC3, DICER1 (Helicase/UvrB, N-terminal)
HKDC1, HK1, HK3, HK2, GCK (Hexokinase, C-terminal)
HKDC1, HK1, HK3, HK2, GCK (Hexokinase, N-terminal)
BCKDK, PDK4, PDK1, PDK3, PDK2 (Histidine kinase domain)
KAT5, KAT6B, KAT6A, KAT8, KAT7 (Histone acetyltransferase domain, MYST-type)
MEIS2, MEIS1, MEIS3P1, MEIS3P2, PKNOX2, MEIS3, PKNOX1 (Homeobox protein PKNOX/Meis, N-terminal)
ANHX, SIX5, SIX6, SIX3, SIX4, SIX1, SIX2 (Homeobox protein SIX1, N-terminal SD domain)
ACOT9, ACOT11, ACOT12, LOC344967, ACOT7 (Hotdog acyl-CoA thioesterase (ACOT)-type domain)
HIGD1B, HIGD1C, HIGD2A, HIGD1A, HIGD2B (Hypoxia induced protein, domain)
CEMIP, FAM3A, FAM3C, FAM3B, CEMIP2, FAM3D, POMGNT1 (ILEI/PANDER domain)
BAIAP2L1, BAIAP2L2, MTSS2, BAIAP2, MTSS1 (IMD/I-BAR domain)
ING5, ING3, ING4, ING1, ING2 (Inhibitor of growth protein, N-terminal histone-binding)
NOM1, CWC22, EIF4G1, PDCD4, EIF4G3, EIF4G2 (Initiation factor eIF-4 gamma, MA3)
RYR2, RYR3, RYR1, ITPR2, ITPR3, ITPR1 (Inositol 1,4,5-trisphosphate/ryanodine receptor)
ERVK-6, ERVK-11, HERVK_113, ERVK-7, ERVK-10, ERVK-8, ERVK-25, ERVK-19 (Integrase, C-terminal, retroviral)
ITGB2, ITGB1, ITGB6, ITGB5, ITGB4, ITGB3, ITGB8, ITGB7 (Integrin beta N-terminal)
ITGB2, ITGB1, ITGB6, ITGB5, ITGB4, ITGB3, ITGB8, ITGB7 (Integrin beta subunit, VWA domain)
ITGB2, ITGB1, ITGB6, ITGB5, ITGB3, ITGB7 (Integrin beta subunit, cytoplasmic domain)
ITGB2, ITGB1, ITGB6, ITGB5, ITGB4, ITGB3, ITGB7 (Integrin beta subunit, tail)
ITGB1, ITGB6, ITGB5, ITGB4, ITGB3 (Integrin beta, epidermal growth factor-like domain 1)
